Organism: Homo sapiens
Source: GTRD 20.06 (part 8 of 9)
Method: at least one ChIP-seq meta-cluster of the factor in the promoter, -1000 to +100 bp from the transcription start site

Bound genes, continued:
RNU6-584P, CYLD, ENSG00000228956, NRIP3-DT, WDR76, PHGDH, ENSG00000258446, ENSG00000281938, WDR48, HLA-DPB1, AL157400.5, RHOJ, C19orf12, KLHDC4, AC121757.1, MRPL28, SAC3D1, EID2B, ENSG00000251802, COPRS, FCRL4, SPPL2A, PSKH1, PRRT4, KLHL6-AS1,
KRT13, SLC2A13, TMEM181, ETV3, AC139530.1, AC243773.1, LINC01353, NAGLU, SLC8A3, NACA, ACAP1, CSE1L-DT, AC004771.4, TIMM8B, ZBED3-AS1, BCL2L13, SLC36A1, RADIL, PHF14, ZNF165, ALOX5, DVL3, ERCC5, PRKCH, RN7SL30P,
AC007513.1, HAGHL, FAM234B, RCC2P4, ENSG00000224032, ATE1, HEPH, GABRB3, EMILIN1, ARSL, WNT9B, CHI3L1, SLC2A2, ENSG00000278752, ABHD14A, IL15RA, CRYGN, ORC4, KANTR, AC099329.1, ENSG00000255641, R3HDM2-DT, OSMR, RAB21, ENSG00000225879,
EHD2, ATP5MJ, LRRD1, ENSG00000275787, NUDC, ENSG00000224277, GLB1L2, ZRANB2, CYP8B1, MRPS15, PSMD8, CD300C, NR1H3, SLC10A1, POLDIP3, RTCB, PHYKPL, ENSG00000254286, ELAPOR2, PNRC1-DT, LINC00501, RSL24D1, EIF4EBP1, RPL34, MAVS,
TOB1, ITGA1, LINC01864, ENSG00000233008, AL139280.1, TACR2, RAB27B, RNU7-35P, ANKRD31, ENSG00000279565, PRR35, NALT1, RTN4R, HOXA7, GABPB2, PSMA3, RNU7-55P, ARMCX5, KDM1A, LOC100132834, NTHL1, TTLL9, AC135803.1, TCTN1, ZC3HC1,
AC007686.2, VPS13B, NAV3, AC118553.1, ZNF268, SPIN2B, TLX1, PGM5P3-AS1, AC092279.1, OPHN1, NCBP2, ENKUR, SCEL, ZNF277, ENSG00000232599, RPL18, RBBP9, AL157831.2, ZNF566, XPO7, NME7, AC114803.1, TTC4, AC009486.1, SEPTIN7P2,
GNLY, EIF2S1, LPGAT1, PLAAT1, ENSG00000280440, COP1, NMB, ARHGAP42-AS1, PSEN1, AC090559.2, LTO1, TMCO1, IGF2, AC009127.1, ZNF287, ENSG00000254979, PNMA8B, AC063977.6, ACVR2A, HCK, LINC03015, ENSG00000283023, NEXN, SLX9, MCAT,
GPAT3, ZNHIT3, TAGLN, STRIP1, ZNF385C, PTGFR, ENSG00000253618, AC058791.1, MACROD2, ENSG00000257155, LINC03052, ZNF410, CDT1, ULK3, ENSG00000267583, CYMP-AS1, TARBP1, ERMARD, ENSG00000256083, KMT5A, TERF1, ZNF772, RNU6-218P, ANKRD33B, TFCP2,
AC064807.3, STIL, CLEC7A, ZCCHC17, BOD1L1, ENSG00000277108, ENSG00000271361, LOC101927845, RNU6-564P, FSCN3, SLC19A1, ENSG00000278962, ENSG00000279539, LINC02458, MT-ND5, RGS22, SYCE1, E2F2, TMEM128, ZSCAN30, MIR762, NKPD1, RNU6-354P, AC137590.2, AATF,
RSPRY1, TUBB6, TIRAP-AS1, NFIC, RNU6-1291P, BCR, BBS7, AGBL5-AS1, ENSG00000280426, MYLK, ZSCAN26, DMD, VEZF1, ENSG00000272772, TMEM37, FAM241A, AC104667.1, CDC50A, LCN10, ENSG00000279930, RN7SKP122, SLFN12L, ZMPSTE24, SCIMP, FGD4,
DDX55, MRPS27, ELOVL6, PARP15, ELOA, MIR4428, UCHL1-DT, LINC02363, ENSG00000249084, DYRK1A, CNTNAP1, LINC03065, ENSG00000279584, RUFY1, SLC43A3, ENSG00000261471, SNORD3P1, RBM45, BNC2, SCLT1, ENSG00000254791, MFHAS1, TANGO6, EXOC7, CEMIP,
SLC33A2, ST6GALNAC6, PNRC2, ENSG00000280285, PAQR7, DUT, FSTL4, KDF1, ARHGEF25, ZNF829, UPK3B, DCP1B, ZNF486, SLC22A13, TCEA3, PCGF3-AS1, CYCSP56, POLQ, GMPPB, AFAP1-AS1, PHF21B, GEMIN5, WASHC5, CTHRC1, CENATAC,
PTAFR, PSPC1, AL049796.1, DCAKD, AC108058.1, WWTR1-AS1, SLC1A6, ARMC8, ABLIM3, MRPL4, LOC100506929, ZNF774, ENSG00000253798, HERC6, TNNT1, ERGIC2, CASP9, NFKBIZ, CCDC191, CCDC78, ZNF345, BBLN, BLTP1, RPS4XP16, ADPGK,
ENSG00000262810, CRYBB1, CSGALNACT1-AS1, PIP4P1, AP2M1, PRADC1, SIMC1, GRAMD1C, SSBP4, GFPT2, UBE2W, ZNF554, RPL19, AC005381.1, LOC100422188, ARSJ, ULK2, ENSG00000169093, SELENOF, ENSG00000256725, SFN, ENSG00000215464, RNU6-995P, PLAUR, MT-ND4L,
ORC1, SMAD5, AC093677.2, SF3B2, TLCD1, CCL24, AQR, ENSG00000142539, ENSG00000279686, LINC01549, SSU72-AS1, MFAP2, ARL14EP, ENSG00000232022, ATP1B2, ENSG00000273066, KDM7A-DT, POPDC1-AS1, ANKRD19P, ENSG00000268230, SLC38A11, AC005786.2, BMX, RNU6-648P, ARL4D,
ENSG00000264714, STAP1, ZMAT5, AL158211.4, ENSG00000233509, C1orf56, DEPDC1B, XBP1, TIFA, AC091493.1, LOC124909425, AMPH, DENND2B, PRPF40A, ARHGAP42, IGHV5-78, ENSG00000273596, AC243585.2, PCNX4, TGIF1, ENSG00000214369, LINC02453, ENSG00000283010, LOC101927661, UST,
ENSG00000228161, ZP1, AC096745.2, LRP2BP, SIGLEC6, LINC00539, AC018730.1, AC091062.1, DAP, SUPT4H1, LRRC74B, TFAP2B, RLIG1, RPL41, PDZD4, AL645924.1, RFC3P1, LEMD2, AC010335.1, LIN37, ENSG00000236790, ENSG00000233170, DAAM1, IGHJ3, TMEM54,
PPP1R15A, DHX35, ENSG00000111671, ENSG00000231808, FP325332.1, F3, BDH2, VPS13D, CACNA1F, SCCPDH, AL049594.1, GPN3, SLC25A38, VASH1, ATP2B4, RNU1-16P, ATP5F1E, FPGS, IFFO1, AC008667.4, FKBP7, AP001893.3, ENSG00000263682, MIR4783, ZNF326,
AL031665.2, ENSG00000227706, CCL5, HIKESHI, EFNA4-EFNA3, LOC105370061, ENSG00000233858, PFDN1P2, NBPF1, TMEM184B, EIF4E, PRG2, PRKAR1A, ENSG00000271741, RDM1, DENND3, AC011374.1, CORO1C, SLC12A2, ENSG00000217041, IDH1-AS1, ZNF138, LINC02090, SELENOOLP, GRK6,
ENSG00000267082, ENSG00000213409, HMGN2, CYP1B1, ERCC2, DPPA4P2, ROR2, SRRM1, SYT12, RPAP2, PPP1R17, TTTY14, AC048344.4, ASNS, ENSG00000272617, PLEKHH3, RSL1D1, NIPSNAP1, PARD6A, ENSG00000269711, LINC01820, RPP30, PLBD1-AS1, DDIAS, WASL-DT,
NPR3, BUB3, SPOUT1, ENSG00000120341, CMTM2, FBXW11, AC087749.2, AMDHD2, AC084262.1, RNU6-859P, ENSG00000270069, UROD, STX16-NPEPL1, IDNK, AL358876.2, MIR4531, PFKM, ANTKMT, NFIL3, MIR5787, CAPZA2, ENSG00000240006, CAPN2, NAA16, OGFRL1,
LRRC37A, CCDC171, ENSG00000233333, VTRNA2-1, CCDC22, MYCL, AP001429.1, CLEC2L, JAGN1, LAMC2, CYP4F3, DGAT2-DT, LSAMP, PLSCR2, ENSG00000177418, ARC, LINC02481, EIF3I, OPN3, EIF4H, ENSG00000151067, BAIAP2L2, SOX5-AS1, PPM1J, IWS1,
RNU2-2, ARL8A, DENND2A, MYL4, EEF2, ENSG00000224786, HPDL, ZNF669, TPCN2, MZT2B, GNAT2, SIGLEC14, ENSG00000235501, BATF3, GPC5-AS1, CTSG, ETNPPL, NTNG1, ENSG00000279453, CNOT4, NRARP, TBC1D22A, ENSG00000270562, ZNF561, SUPT20H,
NYNRIN, LINC02987, ENSG00000260479, FASTKD4, FKBP1B, MALSU1, ZNF512, LNPEP, MTCL1, IL12RB1, HOXC4, AC087388.1, ZFYVE16, AC007223.1, H2BC8, TMEM175, ATP5ME, PMS2CL, GSK3B, ENSG00000270332, CLCN6, RNF32-DT, SEPTIN4, SHLD1, AC013726.1,
MON2, BNC2-AS1, GPR176, ZBED8L, ENSG00000250309, ENSG00000272259, SNAI3, ELP4, KATNB1, ATF6-DT, AC078962.3, RAD18, KLK1, UTS2B, NTRAS, ENSG00000269139, MIR5702, PALM, CDK13, MRI1, UTP25, MTIF3, SEC23A, CDC23, HNF4A,
PLAT, ZNF100, CYBC1, H3C12, IPO5, ENSG00000267278, CEBPZ, MRPS34, UBE3D, MASTL, AL138895.1, REL-DT, PPP2R5B, RNASEH2C, OTOP2, LOC124904154, ENSG00000249406, KIAA1191, ELOF1, FAM151B-DT, RASSF3-AS1, AC083801.2, FAM222A-AS1, CFAP276, ZNF814,
FAM120B, MIR759, THUMPD3, CDKN2C, ENSG00000258623, CTTNBP2, SNORD13P3, SQOR, EEF1AKMT1, TMEM44, DRAP1, NAA50P2, TNIP1, STAB2, MTERF3, DDX46, GPC4, FANCI, LOC124901508, ACACA, KCNQ1, MCRS1, ENSG00000242162, VPS51, RNF115,
AC013546.1, CSMD2, ZNF30, DEPDC1, TIA1, THSD4, LAMB3, FYTTD1, NGLY1, CAPZA1, RASL11B, STON2, MIR924HG, GTF2F1, AC025370.1, ENSG00000213025, GPHN, MIR378D2HG, EIF3J, SCARB1, SYNGR1, GCSAM, LRFN4, DZIP3, LSP1,
TMEM119, ENSG00000283234, TAOK2, LINC00533, ENSG00000259475, FANCA, LOC107984643, SECISBP2L, MBLAC1, PIKFYVE, TTC32, EPOP, ALDH9A1, CTU2, AL132711.1, ENSG00000259595, ENSG00000259577, RUVBL1-AS1, PIF1, DEPDC4, NR4A1, AC010266.1, COLCA1, AC091979.2, CIMIP6,
MIR181B2, ENSG00000230630, SYN3, ETNK2, ENSG00000254670, BTG3, HAS2-AS1, FASTKD2, SYVN1, AC087190.2, ENSG00000229435, CAMK2B, PEMT, LINC00229, CPAMD8, AC092171.2, LINC03227, MT1M, DSG1, GPR141, CROT, NSMCE1, DNAJC11, SNORA72, ENSG00000233259,
RNA5SP488, RNVU1-18, MRPL20-AS1, KIFBP, CHILL1, CROCCP2, ENSG00000224505, OVOS2P, ENSG00000176124, STK11IP, PPP2CA, B3GNT7, NEU3, AF213884.3, ENSG00000236278, AC019349.1, TRAJ24, SLC47A1, ENSG00000239926, ZNF205, RPS6KA4, ENSG00000250400, RPL7AP44, HOXC6, ZMYM1,
TCEANC2, AC018521.4, PAFAH2, LOC124909376, AL135960.1, BRD7, CAMSAP1, ECE1, ENSG00000231920, EVI2A, ARPC5, SIAH1, LINC02408, ENSG00000259054, LINC02404, TMED2, ENSG00000224043, SYNE4, AL354726.1, METTL1, LINC01635, EFNA2, Z93930.2, CNOT6L, CCIN,
TTC28, ETFB, ZNF711, SEC14L4, LINC01317, ZNF579, LINC00528, AC003685.1, A1BG-AS1, SLC38A2, ZNF142, PANK3, ENSG00000261804, TYW5, ANKRD6, CHD4, GSTK1, AC008395.1, MIR1251, ENSG00000215571, ENSG00000241859, TUBA4B, DOCK7, SERP2, ENSG00000271430,
VAT1, ABHD14B, GIMAP1, MTA1, AC084809.1, ARFIP2, ZBTB3, ZNF280C, RANGAP1, KREMEN1, CYP2C23P, EIF4B, LINC03034, ABHD17B, EXD1, ENSG00000283156, PHF21A, MIR6853, AC020931.1, BPTF, SAR1B, UFC1, ZNF232, IRX3, AC005082.1,
PKD1P6, DYNLL1, AL691482.3, ARSB, HDGFL3, ENSG00000243491, BTBD16, HS1BP3, MADD-AS1, CYTH4, JPT2, LINC00862, AC008080.3, TMEM47, RASA2-IT1, IGLV3-21, PEG10, MECOM, ERAL1, EED, RAB3IP-DT, RAB28, NIPAL2, RLN1, ENSG00000253257,
TOB1-AS1, ENSG00000230284, SENCR, LOC124905119, LAIR1, ENSG00000275942, AC108002.1, ARID5B, AC100847.1, RAB11FIP3, RNF166, TENM2, B4GALNT4, RHOA, ZFX, KLRG1, SLC25A36, NKAIN3, ENSG00000251437, ENSG00000238755, MAT2A, CARS1, MAPK12, LOC102724624, NRG1,
AC007991.2, MST1, PEX10, PROSER1, SNHG33, ENSG00000268510, ENSG00000236307, AC010280.1, KLHL25, FADD, AL357078.1, SLC67A2, SACK1A, TPP2, CUZD1, ZC3H12C, GPR108, TSR3, ENSG00000260475, FBXL20, WDR77, NIPSNAP3A, HCFC1R1, AC138207.4, RN7SL736P,
AKAP17A, CASP2, ZFYVE19, PERP, IER3IP1, AKAP11, SPC25, ENSG00000236146, FAM174A, SUPV3L1, RNU4ATAC16P, REXO1, CBR1, LINC02608, DHFR, MATN4, DNAJC4, SIM1, CLEC4D, POLH, PPFIA1, SYK, ENSG00000259164, NAV1, AC022784.6,
LMO3, AL034349.1, DDR1, GPR171, MGAT5B, DOP1A, BSCL2, UTS2, TMEM140, RNU1-32P, GPSM2, LMNTD2, RNU5F-7P, CD63-AS1, FNBP1, ZNF625, AC015802.4, TFCP2L1, CALCOCO1, NXF1, MIR3190, ZNF383, PLXNA4, SIRPG-AS1, TMEM185B,
RNPC3-DT, PRR15, DENND2D, ENSG00000277922, ANKRD55-AS1, TMEM82, AC009229.3, TRPM7, ENDOG, POGLUT1, DHX34, ZNF382, CISTR, STAT3, TRABD, APELA, TERT, MIR212, PRELID3A, PORCN, LINC00877, TMEM250, ENSG00000175779, ARFGEF2, SHANK2,
AC078802.1, ENSG00000202344, KCNN4, SPIB, SNTB1, TNRC6C, SEC24A, LSM7, TNFRSF12A, TUBAP15, AL137078.1, MIR365A, ENSG00000271959, EYA2, S100A10, GRWD1, SULF2, PMFBP1, PTDSS2, RFX8, WASF1, GNPTAB, ENSG00000260729, SMPD4BP, ENSG00000233664,
RNF32, PRMT6, XTBD1, PIGM, HDGFL2, SLC9A8, ENSG00000248552, MMP7, ENSG00000203804, RAB4A, AP000781.1, SIGLEC12, XIST, TCAF1, ALDH1L1-AS2, LINC01134, TAFAZZIN, LOC124903026, ERCC6L2-AS1, PITX2, TEN1, ENSG00000228348, ZNF396, ENSG00000263873, LARP4B-DT,
AP5M1, GOLGA5, LINC02352, WNT1, LCNL1, WASHC2FP, PECR, PHAF1, AP001625.2, C17orf114, FBXW8, RNU6-559P, ENSG00000272853, ZKSCAN2-DT, CNEP1R1, ZMIZ1-AS1, ADAP2, LINC02331, RETREG1, RASD1, MIPEP, AP003119.1, ENSG00000279719, ENSG00000250362, AP001437.1,
CCT8L1P, PRR12, LSMEM2, FNTA, EGR2, CPSF4L, CTSK, MAP2K3, LINC02171, UBAP2L, MIR648, MRGPRX1, ZPBP2, PLS3, AC084346.1, AL138966.2, AL645941.1, ENSG00000227799, AC010487.3, AC120498.2, ENSG00000266575, ZBTB40, TMEM43, MRPL14, NPBWR2,
RD3, DHRS4, ENSG00000215237, CHKB, ENSG00000283623, NMRK1, PFAS, ESYT1, RNF227, PRDX3, ENSG00000279119, HOXA11, SNORD28, DARS2, MFSD11, DENND11, SERINC5, TM4SF5, AC067852.3, RPL6P25, C3orf80, LINC01592, AP001189.5, FAM20B, AP000936.1,
PSMC2, FCRLA, HAVCR1, PDPN, ENSG00000265257, IGHVII-15-1, PDE2A-AS1, SNORD56B, MAPK3, ENSG00000272894, RNASEH1-DT, AC003991.1, QSOX1, PDE7B, SCAF4, MRPL49, AC128687.2, PITPNM3, PRR11, LOC124906346, VPS35, HBS1L, CCNE2, DDHD1-DT, PRSS23,
ENSG00000270412, AC008434.1, MIF, SHANK1, ARHGEF16, NBPF26, H4C6, IFT172, ENSG00000226355, LRRTM3, NECAB3, PRPF18, ZNF687, ZDHHC18, SNAPC4, ARL5A, PCOTH, ENSG00000228974, HEG1, RNASE11, GNAL, PRDM15, PRDM10-DT, GNA11, RBP2,
C1D, ATXN7L2, ENSG00000279330, ENSG00000236386, LRATD1, RAB4B, AC245052.1, PGM1, ZNF320, NEDD8-MDP1, ZNF213-AS1, PLCG1, ENSG00000266013, TYRP1, MIR548AQ, PPP2R3B, RACGAP1, SSTR5-AS1, ZFP37, NECAP2, FER1L6-AS1, XRCC3, ENSG00000239899, CSMD3, MIR4669,
ENSG00000271018, INTS4, PPM1L, CAND1, UBE2D3, SIRPB2, CABLES1, LOC124903098, RNU6-1013P, TMEM50A, AL049651.2, PKP4-AS1, AC137936.1, ENSG00000234261, LINC00269, AUNIP, ANKRD24, LBX2-AS1, H3P33, RNU6-1105P, GLI4, GPR161, ENSG00000273291, ENSG00000269859, MXRA7,
ZNF549, BICC1, ENSG00000236437, LOC101929718, LPGAT1-AS1, ANKRD2, AC105924.1, ENSG00000227813, ENSG00000260899, AC079171.1, GPRASP3, AL160291.1, LGALS3, CCL17, FANCD2, AC066612.2, TNFSF12, ZNF71, DIS3L2, FAAH2, ERICH6, MATR3, DMGDH, GPR6, IGFBP1,
H1-2, IGFBP3, SH2D3A, STX11, FOXQ1, HNRNPUL2-BSCL2, RRAGB, COX5B, SLC25A47, JOSD1, TMEM271, GRPEL2, RCCD1, ITFG1, ENSG00000249207, B2M, TNFSF13B, IFT27, STOML1, RAP2C-AS1, ENSG00000249738, DUSP13B, ENSG00000229167, HMGN1P33, ZMAT2,
AHSG, RSU1, UBE2G1, ENSG00000278999, ENSG00000274915, CTBS, AC021016.3, SH3GL3, BLZF1, BCL2, TRIM36, ENSG00000259784, MAPKAPK5P1, ENSG00000272662, CCNJ, ZNF18, MUC1, DAPK3, GANC, SOCS2, AC068418.1, AC020558.2, ENSG00000250910, DNM3, TYSND1,
GDF11, CFAP65, TMEM238, DNAJB2, MAGIX, SPMIP4, YWHAZ, ARID3A, PON3, ZNF496, ENSG00000253186, LYRM4, ENSG00000282840, TBX15, METTL22, HP, HMGXB4, CCDC28A, YIPF3, ENSG00000283233, CFAP45, SSR2, KBTBD7, RIMOC1, FAM227B,
SIT1, ENSG00000228903, TNPO3, H3C4, ABCA3, DDX59, FABP5P5, HBQ1, TPR, CDAN1, CCNDBP1, ZNF234, ENSG00000236474, PYGO2, RNU6-1276P, BTNL12P, ENSG00000255819, PLXND1, RSKR, RBKS, AP001922.6, ZNF214, AL354811.1, JRK, ZC3H12D,
GPS1, CASZ1, ENSG00000250264, DNAH7, MARS2, USF3, ZFP90, IDI2-AS1, PPP2CB, TRGV5, ERBB3, EPOR, AC109347.2, TACC3, RNF8, CR1, RCN1, PIGZ, COL4A5, ACVR1C, SNRNP70, ENSG00000250129, CARMIL3, TGM4, FRMD3-AS1,
LOC105370532, LY86-AS1, ATP7B, SYNPO2L-AS1, ZNF582, SYT8, GATA5, ENSG00000280283, PPP1R16A, FYB2, RAB4A-AS1, EIF3F, PCID2, ENSG00000184220, AL445490.1, ENSG00000154874, SMIM10L2A, POP5, ENSG00000279093, LINC02875, PXYLP1, LOC100422497, METTL23, COMT, LINC03033,
H4C1, UBAP1L, CNTD1, THBS3, LOC124900375, ENSG00000249189, MYO5A, LINC00543, VNN2, ZNF470-DT, MED24, MIR7850, ENSG00000279815, DBR1, ZNF503-AS1, TM4SF19, SEMA3E, LBR, LOC105375924, CFAP43, LINC01844, CCDC86, RPL13P5, DNAJC5, ENSG00000251516,
ENSG00000262633, AC092155.1, IPO11, DDHD1, TIAM2, ENSG00000272162, MARVELD3, SMG9, KLHL35, C3orf38, PPP2R1B, AC007375.3, AC246787.2, MTAP, DSTYK, KLF10, CST9LP2, MIRLET7A1, NFE2L1-DT, IL27, BNIP3, MYOM1, CDIN1, ENSG00000235045, LOC105373496,
ENSG00000225690, PIERCE2, CSRNP2, ZNF133, PGD, FKBP14, TRIM59-IFT80, FOSL2, NFIX, ERLNC1, SRRM5, AC068196.1, LIX1, SLC60A2, ENSG00000277576, CERT1, NECTIN1-AS1, MIR7976, UPP2, ENSG00000203709, CCDC88B, SMIM2-AS1, TRIM59, MIR4645, LSR,
SELENOS, ENSG00000258511, AC116667.1, KYAT1, SSR4, LOC105375861, ENSG00000229559, P2RY2, BCL10, FOXO1, AUP1, TMEM267, MIR4526, ENSG00000254635, BZW1-AS1, AC005972.3, GLI2, LOC100128093, BIRC3, PSMG2, ATP6AP1, GP1BA, CAD, MTDH, COMMD4,
MIR128-1, RPL21, ESRRA, POGZ, CELSR1, CELF5, ENSG00000254483, HCN3, RPLP0P2, ENSG00000279696, OGDH, LINC00652, ACSL1, ITIH4, RRN3P1, RNU6-554P, STRIP2, LGALS3BP, ANKFN1, EDN2, NORAD, DPF2, TRAPPC8, PGM2L1, C1QL3,
ENSG00000253364, OBSL1, OTULINL, WAPL, GPSM1, SPINT2, AC079801.1, LMTK2, MBL1P, ENSG00000249378, FOXG1, LOC124900439, PIK3CD-AS1, CCL19, STT3A, LINC01210, TMEM132D, ADGRD2, ESRP1, FKBP1C, RTKN2, NDUFA6-DT, ADGRF1, SCHIP1, PCNX2,
MIR4435-2, DDC, FOXI3, PRAG1, AFP, LMO1, FRMD8, AC015912.1, SAP30BP, LINC00620, ARHGEF10, NEIL2, ENSG00000249679, THOC7-AS1, ENSG00000283270, AC074031.1, ENSG00000254843, ENSG00000246596, AC007656.2, ENSG00000254192, FMC1, RNA5SP60, ENSG00000279803, KBTBD11-AS1, LINC02658,
KIAA0513, KIF21B, STK26, RN7SKP192, TP53BP1, ATP8B2, ENSG00000218586, FAM13A, ENSG00000255508, RTP3, RPL37, ENSG00000230104, ENSG00000187999, AC090409.1, ENSG00000203761, GSKIP, NBPF19, TP53TG1, GYPC, ZNF646, ARL2BP, LOC105371240, GOLGA7B, LYPD3, LINC00896,
SPRY2, STK24, STAT2, EVL, ST8SIA4, GNB1, ENSG00000236519, SEC14L5, KIAA1191P2, AC012676.3, ENSG00000279396, ENSG00000215483, SPARC, CETN2, AC007731.3, PIGA, MBD3, STATH, CROCC, IFNAR1, MPZL3, GHDC, NCF2, ROGDI, AP2A1,
TNFAIP3, TRGVB, HHEX, AC245140.2, RIF1, UNC5C, CAST, CKLF, MOB3C, PTH1R, FCAR, ENSG00000272139, LENEP, OSBPL8, PPP1R26-AS1, RPS21, ENSG00000276470, ENSG00000257920, FAM86KP, GEN1, ENSG00000257830, FAM86FP, ENSG00000278952, DDX47, DMC1,
RPL5, CPEB1-AS1, CLVS1, LOC100129844, ENSG00000203321, LINC02392, UGT2B28, MIR4462, RNU6-433P, ZNF174, CIITA, PLGRKT, LY6D, DENND6A-DT, FBLN1, RHBG, ENSG00000269188, AC010997.3, PSD2-AS1, MAP2K7, TRPV4, ANKRD44, POLR2K, ARPP21-AS1, LRAT,
KCNJ2-AS1, ENSG00000252011, NT5DC2, PKLR, RAD54L, LINC00662, RDH11, CCDC88C-DT, IKZF4, ARHGEF7, CCDC14, NEAT1, ENSG00000175841, RABGAP1L-DT, DNAL4, Telomerase-vert, P2RY11, ZNF333, AC009055.2, LMNB1-DT, LTBP1, HARBI1, ZNF37A, ENSG00000238290, TGOLN2,
ENSG00000262097, NKX2-5, NAIF1, ENSG00000232185, SYT1, MINPP1, ZNF226, ENSG00000226803, ENSG00000244573, MIR193A, COTL1, SH3KBP1, RAPGEF1, SNX31, EXO1, AC009336.1, AC092119.2, TP53TG5, MIR5689HG, RPL32, ENSG00000264057, TMPRSS13, TNNI2, NUFIP2, IARS2,
AC027601.4, RFXANK, ERC2, NID1, LMO7, GHRHR, ALDH1A3, CENPE, TAGAP-AS1, ANKFY1, HOOK2, IFI27L1, KIF9, TMEM60, LRRC8C-DT, VPS13B-DT, LOC101929270, LINC00632, C5, P2RY8, SULT1A2, SGSM1, RAB26, ELL, MTM1,
BTN1A1, ENSG00000248092, SEPTIN3, LOC124904642, AC020612.3, TTC3-AS1, TENM3, LOC105370969, RWDD2A, ENSG00000256073, LHFPL3, ABHD14A-ACY1, ENSG00000253702, PDCL, ARAF, HPD, OR4K17, CAPN10, KRT1, AC025154.1, ENSG00000267416, JRKL, CBX2, SNCAIP-AS3, BOD1,
LINC02154, MTMR4, ENSG00000233626, LINC00385, MLLT6, SBDS, ENSG00000255835, SLC25A39, ZBTB1, MT-TN, CENPB, ENSG00000271119, ENSG00000269095, LYPLAL1, MRPL20, MTREX, TAF5, RPL17-C18orf32, AL031600.2, SERPINE1, BCL2L14, COMMD2, AC125494.3, TMEM242, ATP13A4,
ZNF211, DYNLT3, MOV10L1, EYA1, IGHV7-27, PDGFC, HSPA4, TMED9, ACER2, AC116025.2, SRPK1, NUDT2, KPNB1-DT, SETD2, ENSG00000227120, RASIP1, ZNF513, MGAT5, SLC5A1, PBLD, CLCN7, CTNNA1-AS1, MIR4515, GTSE1, AKAP2,
SLC25A33, ASIC3, HPAT5, AKT2, AMPD3, TRAJ46, ENSG00000259349, F2RL3, RNA5SP387, AP000282.1, SRP54, ENSG00000223910, UBE2V1P6, SPATA4, UBXN11, ENSG00000224220, EMC1, ZNF536, MARCHF10, AC018761.3, AC023300.1, HIVEP3, KCNJ5, TOP1, SVBP,
TMEM218, CACTIN, NLGN2, ENSG00000260123, MPZL2, C6orf132, MCM2, MIR4729, RRP7A, IDH3A, ENSG00000215811, MEF2A, ITGA5, ZFYVE9, RPL23P3, EBAG9, PEBP4-AS1, AKR1B1, PPP1R3F, CLK2, RC3H1, AL589935.1, POMGNT2, HDX, KDM6B,
PLCG1-AS1, ABHD18, EMC10, DYNC1I1, RNA5SP174, HMSD, ENSG00000251011, ENSG00000242242, ENSG00000272692, AC145423.2, OSM, SCAMP3, C1orf216, GFPT1, RUMY2, MID1, YTHDC2, LINC01275, RAD17, GNB4, ENSG00000262099, ATRX, DNAJB5-DT, LINC02280, IMMP2L,
RLN2, CELSR3, ULBP2, ENSG00000250629, LINC00957, PARM1, LOC124906209, ENSG00000271253, BCAS4, STK32A, GLI3, DCPH1, BCAP31, TRAJ41, NUDT1, TWIST1, SMAD3, ABCB8, ENSG00000220347, TTBK2, ENSG00000256464, TDH-AS1, RNF139, CAB39L, ENSG00000228750,
PGAP2, SYCE3, CYB5R2, ENSG00000226440, ENSG00000228293, NEK9, TMEM248, FAM78A, ENSG00000279708, RASAL1, CACNA2D4, ARHGEF1, RAB8B, RNU6-823P, MYBBP1A, D2HGDH, AL592295.4, SNN, SNORD35B, AK3, RNF19A, ENSG00000231188, PCCA, PPIL6, TDG,
BBOF1, ANKLE2, ENSG00000257065, Z94721.1, ENSG00000279613, ANKAR, ENSG00000257336, P4HA2, ENSG00000249623, ENSG00000248275, COL4A2-AS2, FAM78B, NCAM1, TAGAP, ATP6V0E1, ARHGEF26-AS1, GFI1B, ENSG00000273049, PTBP1, APLP2, ABCF3, MRPS35, FUT1, ZNF681, MIR4293,
METTL5, NCBP2AS2, SDF2L1, AC018552.3, ENSG00000271150, STAMBPL1, FEZF1, ZNF81, ENSG00000259372, SDAD1P1, NLGN3, PTPRH, S100A6, MFF-DT, GUCY2D, FAM153CP, CLDN16, HNRNPL, HMOX1, CELA2B, ENSG00000260051, PBX4, ENSG00000205622, USP46-DT, HSPA9,
CNNM4, MOGAT2, NDUFB9, LAP3, FZD1, NETO1, TRIM22, ENSG00000233225, MIR3677, PPM1G, ZNRF3, SLC12A8, PRSS16, MYO3B, ZCWPW1, PLCL2, ENSG00000254271, OR7G1, VAMP3, ZEB1, LBX1-AS1, RPS27A, HCLS1, ENSG00000196826, ACOT8,
ENSG00000264031, OGFR, ATP2B1, CHURC1, NAA38, EFHC2, AL357140.2, SCD, LINC02815, PBX2, STX2, PRELID3B, WDR19, AL662791.1, HRH2, CCSER2, ENSG00000276576, UBXN4, ZPR1, RNF135, HK3, LINC00365, ENSG00000202360, STARD4, ENSG00000215790,
ARID3C, AC105137.2, TOR1AIP2, CDC123, MACROD1, WWC2, REM2, FKBP15, ADGRE3, RELL2, MAGED2, CCDC50, LINC01104, AC243585.1, ENSG00000229947, SH3BGR, ENSG00000275201, ENSG00000283251, ZNF207, MARCO, CALR3, AC093249.2, LOC117779438, AC132872.3, C10orf90,
LCN8, CDCA3, NFIA-AS1, MED22, MILR1, LINC03235, RNU5F-1, ENSG00000251537, ZC2HC1A, BLOC1S1, ENSG00000227036, RAD21, HECTD1, MAPDA, AC005614.1, YTHDF3, MDM2, LOC105375875, C1QTNF4, MIR6726, ZBTB39, ZSWIM1, PAK1, CTR9, RNU6-9,
HJURP, ARF1, ENSG00000261348, MIR132, MAFG, NEK4, LOXL2-AS1, ENSG00000249838, CCDC30, GNG11, TUBGCP5, AL691403.2, UBE3C, MTARC1, ISG20L2, AKAP3, ZNF683, PHOSPHO1, ZNF852, RNA5SP309, ENSG00000223741, CDH18, ENSG00000274259, ENSG00000270604, RNU6-223P,
PAM16, ENSG00000236269, AC024575.1, ENSG00000279126, RPL26L1-AS1, RN7SL754P, MMP19, FTCD, COPS7A, D21S2088E, RBM33, STYK1, MDFIC, ENSG00000247317, ADGRA1, OAZ3, MAP7-AS1, DUTP3, C13orf46, CWH43, NFATC1, RHBDD1, RPAIN, ITGAX, CASQ1,
LINC01350, RAET1E, C1orf50, PLIN3, TMEM184C, AC090679.2, ISL2, ENSG00000259984, ENSG00000258285, LZTS3, SEC14L2, RMP64, SLTM, MIR4767, GABBR2, SEPTIN7P13, AC006449.6, ENSG00000230710, LEMD1, GPR39, CDC42SE1, NEFH, AL442125.2, ABCC3, STXBP3,
ID4, ZFP28, LHX3, KY, APOBEC3B, ZBTB49, DECR1, AC099524.1, TIGIT, SLF2, MIR4734, AL132642.1, CTC1, TLX3, KCNS1, GNAS-AS1, YPEL4, ST13, SSTR2, RAD51AP1, ITM2BP1, ZNF611, AURKAIP1, NR2F6, SLC6A7,
SERPINE2, RNU6-411P, CYP4F36P, AKR1D1, ANKS3, ENSG00000276185, SRSF8, MAFA, CD200R1, TMEM183AP5, IGLV4-69, SLC7A5, CALR, RNF39, ANKRD13A, IRAG2, FKBP4, MAT2B, TTC41P, TMEM191A, SLC4A1AP, NETO2, ENSG00000260498, CCDC106, TMCC3,
ZSCAN18, NR6A1, ENSG00000206417, FAM3A, TPM3, TARS3, MIR30A, GPR78, ZMYM5, NDST3, NDUFA12, HLA-DQB1-AS1, ZBTB48, AURKB, SIRAL2, ERLEC1, ENSG00000250770, CSNK1E, SCART1, OR4D5, KDM7A, WDR53, LOC124900476, BCAN, ZDHHC22,
BRCA1, ADGB-DT, ENSG00000276229, KRT86, LEFTY1, S1PR2, OPRM1, ISLR2, LINC02223, NTMT1, CADM2, LOC100505985, RN7SL615P, ZFX-AS1, TMEM51, TMEM266, MCEE, BTRC, MTRF1L, VAX1, RPS7P3, ENSG00000280139, HES6, ENSG00000260641, ARHGEF26,
RNU1-75P, BRIX1, ETV3L, AC125613.1, OSBPL1A, SLC25A5-AS1, MIR550B2, SCARB2, VWA7, AL138762.1, H2AZ2, SMC6, ADCK2, CHMP4B, AL513327.1, CDC25B, SEPTIN8, AP002433.1, LMBR1L, MMP2, MCM7, LINC02843, TRBJ2-4, SEPTIN2, LDLRAD4,
LINC00336, ZNF474, LAMTOR5, RN7SL356P, RN7SL784P, RALY, TRMT10B, MUC13, RNU6-92P, CGRRF1, CSNK2A1, RFC2, TRMT5, CMC4, ZFHX2, MDN1, PROZ, WFDC21P, NOLC1, LOC105372725, EIF5B, ENSG00000225513, PCLAF, LINC02723, ING3,
NEXN-AS1, TBCD, KCTD12, ESCO2, SPAG9, RPS23, TMX2, NDUFS6, RNU6-993P, PTAR1, ENSG00000225046, CXCL3, MAN1B1, U91324.1, CCDC25, AC012306.2, AC034102.3, DZIP1L, CARD8, IPO9, TMEM59, CCDC148, TMEM167B, EDRF1-DT, ENSG00000231392,
PRRC1, SIRT3, GREM1-AS1, USP12, DESI1, ENSG00000254140, ZCCHC3, BLTP2, VTA1, HID1, RNU6-541P, WWP1, BCAP29, CASP6, MFF, SLC45A4-AS1, UHMK1, MMP24OS, ENSG00000157306, TPP1, ANKRD18B, KATNBL1P5, POT1, ENSG00000243193, POU3F1,
HCST, CHI3L2, SCN1B, HSD17B3-AS1, LINC02659, RPS13, RPS6P12, LINC01495, ENSG00000248101, AL355803.1, MROH5, CPEB3, AL158211.3, PASK, DNER, CNNM2, CAPN1, AC020891.1, MIR298, AP000769.2, TDP2, PATJ, LINC00879, FNDC4, ZKSCAN7P1,
ACOT7, C9orf43, RNFT1, TRBJ2-2P, SLC7A1, MIR661, ARID4B, PILRB, MPV17L, WDR43, LOC101927839, MIR4749, IGHV4-34, LOC124902537, MIR378A, ZNF77, ILK, PRKAR2A-AS1, PUM1, OSBPL10, NDUFV2-AS1, ENSG00000255518, FUOM, NDUFAF1, LOC124903629,
RNU6-952P, NRP1, ENSG00000254275, MERTK, CFAP100, GAMT, MTRF1, TUG1, SDHAP4, ENSG00000253698, LINC01206, CASP8, SPCS3, PTPRA, ENSG00000231196, LOC124903031, LOC105375303, CBFA2T2, AC006483.2, WDCP, LAMP2, RABGAP1L, SRSF4, ENSG00000262691, ENSG00000224407,
LEF1-AS1, MIR6832, ELFN1-AS1, RAD9A, NIT1, FSD1, CCNY, LINC02733, CCDC83, NFIA, SAXO6, VTRNA1-3, KIF13B, ENSG00000217862, ZNF271P, XRN1, ENSG00000271002, PUS1, AC023137.1, SNHG31, H3C10, ERCC8, ANKMY2, AC135048.3, KIZ,
JMJD6, THAP8, NHLRC2, AC233280.1, FREM1, IL2RB, IFI6, PLCB2, RBM12, NECAP1, RPS25, FBXO34, TAT-AS1, CNTNAP5, AC079336.1, C8orf33, LINC01426, ENSG00000258539, MIGA2, HIST1H3C, MIR600HG, ICA1L, CSF2, RPL4, ENSG00000267446,
ZNF763, PSMD4, UBE2Z, COPZ1, LINC01485, ENSG00000224063, PHIP, INO80B, CACNG7, GABRP, LOC105371508, LOC101927572, PDLIM1, RNU6-1262P, TM4SF4, ENSG00000258507, NFXL1, FBN1, LOC100128770, SOAT1, RNU6-1129P, SRSF5, GFER, ENSG00000236751, DDX27,
NFATC4, KLHL41, SDAD1, ZDHHC13, DIAPH3, EPS15-AS1, TDRG1, CLOCK, AL157413.1, ZNF805, CYTIP, RAB6B, SPMIP1, MTCH1, MARK4, LINC02889, SLC6A6, UQCR11, ALCAM, NKAIN2, AC234772.2, NT5C2, MRTO4, AMER1, KCNT2,
LYNX1, GRAP2, GLRB, CLSTN1, MIR3199-2, ARL6, LOC729654, RXFP4, PDZK1IP1, TSKU-AS1, C1orf21, MIR6075, LINC02610, LINC00506, USP24, ANKRD17, H2BC18, KIF3B, ENSG00000279886, ZNF726, TP53INP2, ZNF764, RAB17, AC087289.2, ENSG00000251357,
ZBTB21, AC079305.3, MIR199A1, AP001107.5, ENSG00000271888, ENSG00000225850, FXYD6-FXYD2, TIGAR, MFNG, LINC01629, ASXL3, TTC22, DUT-AS1, MED16, C3AR1, LOC105372435, LOC100422399, SMR3B, LINC02901, SPACA5, SLC30A2, RANBP6, PSD4, Z82214.1, ENSG00000273004

Factor: TCF12 (transcription factor 12)
